# chemical compound accumulation: decreased (L-tyrosine)

Organism: Saccharomyces cerevisiae S288C
Source: Saccharomyces Genome Database phenotype annotations

Genes whose perturbation gives this phenotype (1):
- TAT1 (amino acid transporter TAT1): null, classical genetics PMID:7523855

Parent terms: is a chemical compound accumulation: decreased
